CREB3L4 (cAMP responsive element binding protein 3 like 4)
Homo sapiens, ChEA3 tissue library, upper GI

Content: genes co-expressed with the factor in samples of this tissue

Co-expressed genes (300):
RPL21P123, RPL5P7, RPS2P35, MTRF1LP1, CHCHD2P3, TUBBP9, RP11-348H3.2, RP1-140K8.2, RP11-315D16.2, MTND1P15, RP11-366M4.17, RP11-1029F8.1, RP11-15B17.2, RPL21P112, RP11-119F7.3, ZSCAN9, ZNRF2P2, ZFP1, C9orf40, NUP88, RPA2, PPM1B, HMGN1P10, CH17-431G21.1, KCNA5,
RPL23AP16, AMD1P3, MTND2P32, CCT4P2, TTC31, RP11-359H3.1, RPL21P7, GGNBP1, RP11-254B13.4, HCFC2, AC111200.2, NUP54, CYRIA, SLC35D2, TPTE2P1, AC087650.1, HSDL2, PSMC3IP, SLC25A33, SEC31B, STOML1, RPL34P26, DNM1, CDC23, MZT1,
SCGB1A1, ERLEC1, RPLP2, ATF5, DGKK, NR1D2, RPL23AP93, AC107983.4, AC022182.2, AC018738.2, RPL5P6, CTD-2073O6.1, RP11-458I7.1, TOPORS, RP11-390M11.1, HLA-DQB2, NPIPB4, BDNF, ZNF180, DDTL, RP11-576C12.1, SH2D6, GPR63, RPS3A, RP11-804M7.1,
ADAM28, PIGPP2, CFAP418, COQ5, EDDM3A, RP11-627K11.1, ST6GAL2, RP11-1348G14.7, STMND1, CHRNE, LINC03043, MTNR1A, FGF17, RP11-474C8.5, ADGRG5, XXBAC-BPG32J3.22, SYNRG, THAP12P6, RP11-289I10.2, CTC-563A5.4, FAM27E2, RAD9B, BMP3, ZNF230, LSM6,
CTC-281F24.2, TMEM14B, RPL7P44, HSD17B1, CTB-47B8.1, RP11-548K12.2, CFAP141, TMSB4X, WDR73, H3C6, ETF1P1, TNF, BCKDK, MTND5P5, AVIL, ZDHHC12, ZNF603P, B9D1, RNASE1, DLX1, TRIM51, UBA52, HHEX, CACHD1, RP1-161N10.1,
EME1, SIDT1, CCR5, RP11-101O6.2, AC129778.2, CYB5A, GNG5, FGFR1OP2, CHCHD2P9, TXNDC17, RP11-392P7.1, RP11-2C24.9, PHB1P4, SCNM1, BLACE, DDX11L9, EEF1E1-BLOC1S5, CH17-53B9.2, RBM12B, CLDN19, MRPS36P1, AC008759.1, LCNL1, CD300LB, LTC4S,
NUTF2P6, SCB-64M4.1, CXADRP3, RAB9A, RP11-106M7.4, FPR1, ELOCP3, CDKL4, AC104451.2, RP11-56H16.1, EEF1AKMT3, AC090960.1, GDPD2, NATP, CPED1, TLR7, H2BC20P, RP11-347H15.5, RPL12P34, ROBO2, ZNF124, CSGALNACT2, DECR1, RPL34, SEC23IP,
RP11-204K16.1, RDM1, C16orf89, PRR9, ZNF223, LEMD1, HUS1B, UPK1B, CEP63, CCDC152, BAZ1A, FAM228A, NPAT, UVRAG, OVGP1, MUSK, NKX2-4, RP11-157G21.2, DNAJC28, EPOR, RPL3P7, CMTM3, HNRNPA1L3, CA10, RPS23P2,
RP3-406A7.3, NDUFAF4, ANKRD55, TNKS, CEP120, TMSB4XP4, AC018892.3, CRELD1, POU2F2, ADPRM, CLEC2B, PRAF2, SLC6A8, RIMBP3B, RPL27A, MRPS35, RP11-462B18.1, RP11-368M16.6, RP11-507K12.1, BCKDHA, NDE1P2, TRBV7-1, IER3IP1, RP11-231C14.4, SC22CB-1E7.1,
DCN, TERF2, CCDC82, VN1R1, RPL21P11, MAMSTR, STRADA, RP11-640N20.8, DARS1, LIG3, RP11-690D19.1, NSMCE1, NFS1, SLC2A1, REV1, PSMC6, TMEM80, CCNYL2, MSL3, GPAT2, PSMB4, UBE2F-SCLY, FAHD2CP, IMMP1LP1, PNKD,
RP3-522P13.1, RP11-299J3.6, MIEF2, RPLP1, AC073109.2, RPL10P1, RP11-492M23.2, AP000347.4, DCC, VSTM2B, PDE6B, CIROZ, STAC, RPS3AP26, TCL1A, RPS20P35, RAX2, TMEM14C, DIRAS1, ACBD6, EAF2, RPL35, CTD-2290C23.2, GAL3ST1, DNAJC19P5,
GOLGA8T, CH17-296N19.1, TMEM98, CHCHD1, RPS2P7, BDH2, CCN6, CCDC62, ZNF708, SMAD6, FANCB, RPL21P65, MTND6P3, RNF44, SNRPE, MINDY3, TCF12, FOLR2, TYW5, CELA2B, RP11-543B16.1, BMP7, SLC13A3, ZMAT4, RP11-648O15.1
